Organism: Saccharomyces cerevisiae S288C
Source: Gene Ontology annotations
Aspect: cellular component
Evidence codes: IBA biological aspect of ancestor; IDA direct assay; IEA electronic annotation; IPI physical interaction

Genes annotated directly (7):
- TFB1 (TFIIH/NER complex subunit TFB1): part of, IDA PMID:14500720; IDA PMID:19818408; IEA; IBA
- RAD3 (TFIIH/NER complex ATP-dependent 5'-3' DNA helicase subunit RAD3): part of, IDA PMID:14500720; IDA PMID:19818408
- SSL2 (TFIIH/NER complex ATPase/helicase subunit SSL2): part of, IDA PMID:7961739
- TFB4 (TFIIH/NER complex subunit TFB4): part of, IDA PMID:14500720; IDA PMID:19818408; IEA; IBA
- SSL1 (TFIIH/NER complex subunit SSL1): part of, IDA PMID:14500720; IDA PMID:19818408; IEA
- TFB5 (TFIIH complex subunit TFB5): part of, IPI with TFB2 PMID:17215295; IEA; IBA
- TFB2 (TFIIH/NER complex subunit TFB2): part of, IDA PMID:14500720; IDA PMID:19818408; IEA; IBA

GO term: transcription factor TFIIH core complex
The 7 subunit core of TFIIH that is a part of either the general transcription factor holo-TFIIH or the nucleotide-excision repair factor 3 complex. In S. cerevisiae/humans the complex is composed of: Ssl2/XPB, Tfb1/p62, Tfb2/p52, Ssl1/p44, Tfb4/p34, Tfb5/p8 and Rad3/XPD.
Identifier: GO:0000439
Synonyms: core TFIIH complex; SSL2-core TFIIH complex
Parent terms: is a RNA polymerase II transcription regulator complex
Child terms with annotated genes: core TFIIH complex portion of holo TFIIH complex (1)
